Phenotype: vegetative growth: decreased rate (furfural)
Species: Saccharomyces cerevisiae S288C
Database: Saccharomyces Genome Database phenotype annotations
Parent terms: is a vegetative growth: decreased rate

Genes whose perturbation gives this phenotype (1):
- RDS1 (Rds1p): overexpression, classical genetics, furfural treated null mutant has a shorter lag phase (12 hours vs 26 hours for wt), reaching exponen PMID:37544800
